REACTOME_DEGRADATION_OF_THE_EXTRACELLULAR_MATRIX
Mus musculus, MSigDB 2026.2.Mm, Reactome pathways

Degradation of the extracellular matrix

Exact source: R-MMU-1474228

Members (109):
A2m, Acan, Adam10, Adam15, Adam8, Adamts4, Adamts5, Bcan, Bsg, Capn1, Capn10, Capn11, Capn12, Capn13, Capn15, Capn2, Capn3, Capn5, Capn6, Capn7, Capn8, Capn9, Capns1, Capns2, Cast,
Cd44, Cma1, Col10a1, Col11a1, Col11a2, Col12a1, Col13a1, Col15a1, Col18a1, Col19a1, Col25a1, Col26a1, Col2a1, Col3a1, Col4a1, Col4a2, Col4a5, Col4a6, Col5a1, Col5a2, Col5a3, Col6a1, Col6a2, Col6a3, Col6a5,
Col6a6, Col7a1, Col8a1, Col8a2, Ctrb1, Ctsb, Ctsd, Ctsg, Ctsk, Ctsl, Ctss, Dcn, Elane, Eln, Fbn1, Fbn2, Fn1, Furin, Htra1, Klk7, Klkb1, Mmp10, Mmp11, Mmp12, Mmp13,
Mmp14, Mmp15, Mmp16, Mmp17, Mmp19, Mmp1b, Mmp2, Mmp20, Mmp24, Mmp25, Mmp3, Mmp7, Mmp8, Mmp9, Nid1, Optc, Phykpl, Plg, Prss1, Prss1l, Prss2, Prss3, Prss3l, Scube1, Scube3,
Spock3, Spp1, Timp1, Timp2, Tmprss6, Tpsb2, Try10, Try4, Try5
